Synthesis of (16-20)-hydroxyeicosatetraenoic acids (HETE)
Rattus norvegicus, Reactome, Enrichment Map gene sets

Identifier: 10186147
Note: members projected from human orthologs

Genes (7):
Cyp1a1, Cyp1a2, Cyp1b1, Cyp2c66, Cyp2u1, Cyp4a8, Cyp4f4
